Organism: Homo sapiens
Source: Enrichr library ENCODE Histone Modifications 2015
Set type: genes marked by a histone modification in a cell type, from ChIP-seq
Resource: http://genome.ucsc.edu/ENCODE/downloads.html

Genes (2000):
UBA5, LOC100130557, PPM1M, KRTAP9-8, SMG5, CTSS, CHRDL1, SFRP4, INPP1, CTSK, UTP25, DBIL5P, EGLN3, RCBTB2, GSTA3, C17orf100, PSORS1C2, CHD1L, LTBP3, TMEM232, CTPS2, SNRPB2, MORN5, HERC6, BDNF-AS,
C3AR1, ELMOD1, TRIM44, PLAAT4, KLHL27, LIPH, BCAR1, MIR7-1, HSF2BP, RDM1, ELAVL2, ANGPTL5, APRT, ZNF365, PADI2, TCF7, LDB3, SPOCD1, PHAX, USB1, MPZL3, HMGCLL1, DOC2A, ATG7, IMMT,
TXLNB, PTCH2, ZNF485, NR1I3, GCKR, SLC6A20, MIR3150B, MEIOC, SNORA71E, ABCG2, DOHH, TP53, LOC149086, DNALI1, RAB17, KDM8, LINC00652, SRP19, MST1R, HNRNPUL1, PTPRVP, ADD3, HOXB8, LOC283392, PDIA3P1,
PCCB, BORCS7-ASMT, LOC100131733, CCDC71L, CD14, HSFY1P1, SLC26A8, C22orf23, NUP42, TM4SF19, LRGUK, DMAC2, VILL, TXNDC15, TMEM184C, RPRM, TXNDC8, SCRN2, TRANK1, NPPC, LOC389676, SPEG, LOC386758, CTSF, NEFL,
LOC100507346, EPB41L4A-AS1, TCEAL7, ICAM2, MIR4679-1, PIP5K1C, RPH3AL, MFAP1, DNAH14, LUC7L3, CCDC180, CDHR4, CCNL1, PLEKHN1, CPZ, GTPBP8, ASCC1, LOC284798, PKD2L2, NSD1, ALDH1A2, DDX28, DPY19L2P3, LOC100507127, ACYP2,
MTPAP, SMARCD3, PPP1R36, FGF1, MIR3714, PAX6-AS1, ACSM3, TTC39C, WDR36, SLC39A11, THBS3, UNK, CORO7, ZNF688, AGBL2, ZNF483, CPLANE2, BMERB1, ADIRF, CHMP3, SNORD59A, TSPAN10, TRIM34, CENPS, GFOD2,
ZC3HC1, NDUFC2-KCTD14, LINC02694, ALKBH7, PCDHGB3, CCR1, LIN7C, CYSRT1, MIR4276, LRRN4, IL36R, HYPK, SEC14L2, MIR802, ASNSD1, MIR4311, ARMCX3, AFAP1, PIGO, VIT, NRON, SNORA84, MIR2114, F2RL1, F13A1,
COG2, CYP24A1, NMRAL2P, SMIM10, SLC68A1, RAET1L, GORASP2, TXK, ATP5F1A, ZIK1, H4C13, DNAJB12, SLC38A11, DACT3, TNFRSF12A, FDX2, TACR1, HK1, MIR4482, MIR3922, MIR4451, NRIP2, SLC45A2, MTCL3, FSBP,
FERMT1, CIDEB, GUCY1B1, BLOC1S5, DPF3, RCSD1, RLIG1, MIR1307, ACCSL, SNORA61, KLHL13, WDR97, SMPDL3A, RIN3, DNPH1, ZNF296, LOC100131726, SNORD45B, AGER, TNFRSF10A-DT, ZKSCAN7, COQ10A, SLC25A18, PRKCG, SMYD5,
APOBEC3H, SBSN, THUMPD3, SMUG1, PLS3, TBL1X, MARK2P9, HSD52, SRGN, JAK3, IL32, GADD45G, BCAS2, ZNF85, CENPK, HPD, SLC11A2, TRIM22, MAP3K9, FHL1, PLAT, TCP11L2, PBX4, PIK3IP1, TSPAN3,
TXNRD3, PLOD3, C1orf115, INSRR, KRTAP4-12, DCTPP1, ZSCAN29, LIPE, PKP3, RSPH9, HEMK2, MT1X, FAM162B, THG1L, ZNF211, ACBD4, C5AR1, BDP1, FAM167B, EIF2S1, ESYT3, NPY1R, PAQR5, ALDH1B1, CXCL5,
COMMD4, C5orf52, MLST8, TIMM13, LMNTD2, CCDC146, NR1H2, FUT4, SIM2, PRR29, LOC100128252, SNORD114-28, NECAP2, RILP, MIR3199-1, ARSG, ZNHIT1, LIN37, EXD2, MAMSTR, MYL5, JCAD, LOC100507003, ATP6V0CP3, PABIR3,
LENEP, THEMIS2, SELL, RAD51C, TAF1C, ZNF790, NDFIP1, JPT1, SAAL1, ANKRD55, RAB9B, G0S2, SLC31A1, CRAT, NIPAL1, RBM5, PCLAF, APOL2, LGI1, MGC14436, SFTPB, ANKAR, KCTD20, ATP6V0E2, CFAP73,
CCDC126, P2RY14, USP47, RNPEP, MYZAP, TMOD3, COL16A1, PKIG, CCDC186, DOCK2, SLC14A2, NBL1, TSC22D4, LOC100505478, EXD1, KLHL3, BIK, MIR641, EFEMP1, FGF14, ZSWIM2, ATP8B4, CHST4, CD40, FAAP24,
ZNF518A, CLPTM1, NRBF2, CAPG, NIPAL4, ZNF219, MAB21L3, SLC26A4, TPM3, CHAD, PRR19, NEURL3, ETFBKMT, HFM1, GPR19, GPHN, SYNE2, IL1RN, ZNF606, GDPD3, AAAS, FXN, SYPL2, GPR75, CEP135,
LAT2, CIBAR1-DT, LYVE1, ZP3, ADAMTS9-AS2, XPNPEP3, PVR, PPWD1, LINC02908, QPRT, MRPL22, LOC730227, AMBRA1, RPF1, SLC25A33, GJB1, PAX6, LOC100129620, C8G, KCTD8, DHX58, H2BC14, ERVFRD-1, CRYGS, ERG,
NCRUPAR, SNHG28, USP40, DNAJC12, SOAT1, TLE5, FUT2BP, LEAP2, SERINC3, SLFNL1, C1orf54, MIR3684, CCDC13, IPO5, ETV7, ERMN, CCDC175, CNTD1, SNUPN, PPAN, L3MBTL2, LOC100128682, PCGF6, LOC340037, ADIG,
NLRP14, ETV2, TMEM95, IER3, RGL3, TSSK3, CFAP161, SMS, ATP5MC3, SLFN12L, LZTFL1, TNFRSF21, LINC00102, LOC554206, ST6GALNAC3, POLR2C, SYNGR4, AUNIP, SLC61A1, LOC339524, CYTL1, P3H4, LOC100506994, LINC00160, RNASEH2B,
SET, ATP5MF, TSPYL3, NCALD, ACOT4, DUSP23, GJC1, GOT2, GJC3, MAOA, CD8A, AGBL5, TENM2, CEMP1, ZNF584, LYSMD1, GSDME, B3GALT2, VWCE, APBA3, CDK16, FCRLB, IFITM10, BCKDK, MC4R,
RPL21P44, MIR3692, TGIF1, PLCXD1, SNORD35B, CFD, FGF10, LOC284276, LOC100506474, KCNJ6, LDHC, PNPLA2, CA7, ALDH3A1, RNF207, ZNF488, EVI2A, LMO1, ABHD14A, SNORD42A, SLC39A2, TOM1, RPL36A-HNRNPH2, MGST1, PSMG2,
NPM2, SLC38A4, SH3RF2, TNPO2, RGS4, ENTREP1, DNAJC7, DCPS, FLT1, CASS4, EFCAB13, LRRN3, ARHGAP44, SPRED3, MIR605, C17orf107, ANKRD18DP, CXCL8, KPNA1, LARP6, NDUFC2, MAP1LC3C, PTPN22, POLE4, TCF24,
MAP1LC3B2, COLEC10, HAPLN3, TOM1L1, PP12613, PLSCR3, MIR2276, GNG4, DUSP29, STAR, GPR20, ZMYND10, HSD17B2, RABAC1, SH2D3C, MIR30D, H2AC12, CPXM1, LINC00222, SAMD12-AS1, EGOT, INPP5J, NKX2-6, NMRAL1, SLC45A4,
ZNF844, SYCE2, PHF8, SCAMP4, ZNF843, COL19A1, IHO1, LAMC3, MAP7, H2BC3, AKAP12, AGTRAP, KAT2A, LOC100190938, ERCC6L, EMP3, LOC100507588, NUP62, CDC50B, SSTR1, PIGH, RTEL1-TNFRSF6B, SLC6A2, LOC100129427, CDCA2,
FBXO4, FBXO16, ZFYVE27, RELL2, SLC30A10, IVD, LYPD1, DHDH, LOC100130581, LOC100130197, TEX264, GOLM1, PCDHGB8P, ATL1, CELF1, STAP2, AGPAT4-IT1, ZNF283, TACSTD2, VPS13D, FADS1, MIDEAS, CCDC134, FABP6, B3GAT3,
MED24, SPATA31E1, RNF220, SNORD51, GOLT1A, CRIP3, LINC00163, NME9, WDR41, ZNF530, MNAT1, PSG2, KCNS1, LUZP6, ATP8B3, LOC100271702, SSMEM1, SNAPC5, TMEM101, PSRC1, PNMA8A, DNAJC22, SNORD4B, TMEM51, LOC653653,
TM2D1, RCAN2, FKBP11, LOC286189, DPP8, DPEP1, SNORA52, HMGN3, FAM81A, C1QTNF6, ZDHHC12, MIR4526, BDKRB2, MTUS1, FNDC5, CASD1, PODN, PF4, KIF3A, RAD18, CACUL1, CALR3, IL12RB1, CMAHP, UNC119,
ABCA9, CH25H, NEK10, SRSF8, LOC284801, LOC283299, SRGAP3, LINC00486, SNORA41, MIA2, TEK, MBD2, STPG1, BNIP1, SLC15A3, C22orf39, TOP1MT, LYRM9, LINC01587, ZBTB8A, WNT1, ATP5MF-PTCD1, MYADM, EHMT1, RSPH14,
DBF4B, HAND2-AS1, MMP15, SLC9B2, LOC285456, P2RX6, LOC100506178, SERPINA6, BGLAP, EXOC6, PIGL, DLEC1, MMP12, LINC03042, TSHZ1, MIR25, MIR3199-2, FIBIN, PLEK2, CPNE1, TYMP, RUSC1, DPH1, TM4SF19-DYNLT2B, IL21R,
EVA1B, EGF, OMA1, MIR345, IL7R, SPTSSA, HAUS1, SND1-IT1, MTHFS, CHD9, CDAN1, LINC00574, MECR, SELENOH, MGARP, GCNT3, PXMP4, CFAP44, RDH13, RABGGTA, SLC15A1, NDST3, DGKA, MIR190A, S100A12,
PSTK, DEF6, PARP10, SNORD82, LOC100652768, SMC1B, NMU, CANT1, PPDPFL, INO80C, MED27, LOC648987, DGKI, HERPUD1, PLEKHB1, DENND4B, SIRAL2, HID1, HMHB1, SEPHS2, MELTF, UNC93B1, FPR1, PACC1, CGAS,
CD68, SRPK3, SLC22A17, GPR137, C1GALT1C1, CD70, NDUFB2, SH3D19, CES4A, CSNK1E, SNX32, TSPAN16, DLX5, XPNPEP2, ARSL, GLIPR1L1, KXD1, LOC387646, OGN, PCNA, SNORA70, ISL2, MT1F, LACTB2, TPD52L1,
BEST1, PXT1, CCL19, HTATIP2, OTUB2, RAB3D, RPP25, TAX1BP1, SUB1, MIR626, GGTA1P, RANBP3, RHPN2, STARD8, NUDT8, IFT46, PLEKHH2, SLC10A4, APP, LOC149134, SNORD56B, GDPD4, MIR323B, CRACR2A, GPX1,
SLC16A2, PARP6, LOC728978, SNHG4, PDGFRL, RNF43, CALB1, LOXL4, POM121L2, EVI2B, NEIL1, GEMIN5, GPI, ARPIN, PGGT1B, TUSC3, GLYATL1, HTR2A, PRDX1, FAM199X, RRAS2, VPS51, MIR4727, HOGA1, RND1,
GCOM1, OTUB1, TMEM248, SCG3, LOC728819, OASL, CKMT2, CFAP92, PSMB11, SACS, ANKRD45, HCST, KCNE1, MIR4503, TMEM273, TTLL1, TNFRSF14, MYO7A, CHRNB1, SCG2, MTFR1L, WHAMM, FGL2, MAP9, RARG,
BBS10, LOC100505718, PPAN-P2RY11, ANPEP, CCNA1, EIF4E, C5orf24, SHROOM3, SNORA37, POLR1E, TRMT9B, MIR580, MFSD8, TMEM71, IGFBP2, IGFBP5, SNORD103A, PANK1, LOC100129794, VEGFD, SLCO4A1, TNIP2, HMOX2, CTSH, STARD10,
PROCA1, ATMIN, IRF9, MIR505, APOD, LOC100131551, ZNF26, PELI1, CPT1B, APOBEC3B, RAB1B, MCAT, ANK2, FLJ21408, LOC729609, LRRC34, RNF144A, PHGDH, SHTN1, CIMAP1C, VSTM5, CCL24, SLC50A1, CPA6, CST2,
MGC27382, KNSTRN, TRIM2, LRRC37B, ADAP2, PRRG2, ATP5MC2, TPK1, VPS35L, PLEKHF2, AKR1C4, SMCO4, SPAG4, TMEM51-AS1, GSTO2, FAM124A, MIR17, NHSL1-AS1, PPCDC, KLHL15, PPP1R3E, SNORD30, F2RL3, SPATA41, CCDC162P,
STEAP1, PHACTR4, CFAP126, PALM2AKAP2, SOWAHB, DRC4, ADGB, NDST4, ERVMER34-1, TBKBP1, FLJ36777, GSR, ALG13, SCP2, DYNLT3, KANK3, GSTM4, CRYAB, GEMIN7, RBAK, ANKDD1A, RBBP9, NUP58, DNAJC15, CIMAP1B,
OR51T1, NAP1L3, ABI3, MESTIT1, MIR4664, ERICH3, SMPDL3B, NSMCE1, HDAC3, CLIP3, SVOP, LOC728724, SERF2-C15ORF63, SNORD105, SPIN2A, CA13, PLEKHG5, MATCAP1, RTL3, STK38L, BORCS7, H4C9, MYOM1, SPECC1, SYMPK,
MAP10, IFI44L, MIR4795, PSEN2, MX2, ARMCX6, ABRA, AKR1A1, LOC340357, STK25, POPDC1-AS1, JCHAIN, ASL, RSAD2, LOC100287314, BATF2, IRF6, CDIP1, MRS2, ATP6V0E1, MTPN, SV2B, FUZ, CAVIN4, CLDN12,
MPP2, ISOC2, SHCBP1L, FZD6, TTC22, DNAJC2, SNORA51, NRROS, FGFBP2, SLC38A6, EXT2, RPS27, SNORD1B, PIERCE1, LOC100289509, GGT5, SPP1, WASHC3, LHX6, MIR181A2HG, C19orf53, PPP6R2, MIR23A, MRAS, MIR3676,
PENK, GGT1, DAND5, AMPD1, GRM8, MIR648, KCNA1, EXOSC10, TGFB2, TUBA8, WIF1, PGAM2, TCHP, CSMD2, TOR1AIP2, MESP1, TMT1B, LAGE3, GIMAP2, ZNF815P, CATSPERZ, ATP13A2, AP1S1, NIPAL2, CSF2,
BOK, ZNF563, CGREF1, SCARNA16, DHRS13, B4GALNT2, C6orf132, AP1G2, IGFBP1, LOC100216001, MAN2A2, B3GLCT, SERPINA5, SNRNP48, RNASE8, EPHA3, DNAH10, KLHL41, SPINT1, FITM2, ANKRD2, MIR4784, MT1A, RAB39A, CCNB1IP1,
APBB1IP, SLA, SNORD88C, LOC100507584, LOC100130890, RPL36, DDX1, PBXIP1, GGA1, EFCAB10, UROD, LOC643339, NPDC1, PID1, RIN1, RRP1B, LOC100129931, KIF26B, RUNX2, RIBC2, ARFGAP2, ITGB1BP2, QRFP, SNORD32A, LOC100652759,
VGLL2, PSMD8, THRA, CHMP4C, CCDC78, RPP25L, LOC100505483, HCAR1, DAW1, ASB16, BLOC1S5-TXNDC5, LOC282997, ATXN7L3, LY75, VWA3A, ROCK1P1, CILP2, ZNF502, LOC100507341, RAB19, SNORD70, SIGLEC1, IRF8, OSGIN2, TSPAN33,
IVL, RHOV, LCE1E, IRAG1, FRMD8, MIR4279, FBXL15, TTC16, UBE4A, FOXRED2, KCNQ5, GRIA1, GALC, SDSL, CASTOR1, HPN, IZUMO1, SLCO1C1, RSPO2, IL1B, LOC100506469, CMTM3, UQCRC1, SARS1, ZNF236,
CCDC122, GCFC2, TMCO4, MIR4783, HSPB1, DMPK, TCEAL1, MIR4491, F11R, DPM3, MIR668, DLG3, CASP8, TMEM144, SCG5, ADAM32, PPIL2, MMP10, MIR4257, CCDC149, DKFZP586I1420, TRA2B, SAMD11, UQCC1, NBPF10,
ARL13B, USP11, ZDHHC21, AQP3, ASIC4, DKFZp451B082, MIR573, FEZF1, INTS2, ARFGAP3, KCNN1, CENPI, HSD17B14, LINC02880, AKR1C3, DNMT1, VAV3, TPP1, SNORA17B, KATNBL1, CCL13, TAS1R1, S100A11, PINK1, GUCY2EP,
LY75-CD302, EXOSC5, KRTAP27-1, SCAND3, HLTF, NHLRC1, CORO7-PAM16, CDH6, BCO1, PPM1F, DHRS4-AS1, MT1G, CD320, LTB4R, SEMA3G, OXA1L, SLC25A22, IFIT3, SNORD96A, LRP2, EZH1, SFXN4, DHX40, RHOJ, CDH15,
ANXA2P2, MIR4799, DISC2, THSD1, OCLN, KLC2, CFLAR-AS1, SOX30, OPN4, TMEM231, PPM1N, H2BC7, SLC29A3, RPS15, TMEM168, TOMM20, PTPMT1, ATP6V1D, TP63, MIR30C1, BTN3A1, PTPRU, PCDH10, NRAS, LOC155060,
ADGRE5, EXOSC9, SCN3B, C2orf15, TP53AIP1, CLIC2, MIR4536-1, ZNF440, FRMD4B, DGKB, PAQR4, LOC728024, MIR185, VAT1L, PIGC, UCN, RUBCNL, CHD1, LOC440356, SUSD2, MARCHF4, SNORD79, TCTN2, ODF1, COMMD7,
SNORD29, ZBTB47, TAPBPL, PMFBP1, LAMA5, CCRL2, MCMDC2, MUC1, TRAPPC12, RBM6, TMEM242, SYNC, FNTB, CDCA4, SLC6A4, CCNDBP1, ANKMY1, DIRC3, NAE1, XIAP, NLGN1, MAP7D2, VTRNA1-2, SULF1, TTLL11,
OAS1, BDNF, SARM1, CYP39A1, PLEKHF1, MDM4, CRLF3, TAGLN3, SLC25A23, MEF2B, CRPPA, IRAK2, TMEM79, SETD6, UBXN4, EGFLAM, STARD3, B4GALT3, SNX2, ANGEL1, ANKRD34B, LMTK3, RRN3P2, EVX1, MKRN1,
LOC286467, RAB29, THEM4, HAGHL, ZC3H10, LDHD, PNP, BCAM, ABHD14A-ACY1, TTC4, IQGAP3, LOC100287846, ZNF559, ST20-AS1, CFAP91, SLC2A5, HOXD10, NSUN4, TNFSF18, ADSS1, TRIM5, SPEF1, LOC678655, C1QL4, ZC3H4,
MTMR9LP, ZNF226, LOC285375, EMCN, OR2F2, CREB5, THOC2, VAMP8, LOC728743, ZNF587, MNS1, PHLDB3, CMTM2, CCL7, CC2D2A, LMBRD1, CCN3, TNFSF10, JUP, MDC1, CYBA, PDK2, ASPN, NRN1L, CLLU1,
WDR87, LOC100131347, RNF125, ZNF681, SLC7A4, WNT10B, SNORD65, MIR98, KRABD5, ELOVL3, MAN2B2, MST1L, DKK4, MIR449C, TAF12, TSHR, XKR9, CLCA2, CLDND1, TMEM255B, SNAPIN, KSR1, GPRC5A, EGFEM1P, SLC19A3,
HLCS, MIR4647, PPP2R2A, SERHL, OMD, SYNE4, HTR1B, RIF1, EPDR1, WASH2P, PXDNL, TMEM143, HVCN1, XYLB, NUP62CL, DGKG, STAT5A, MDP1, DUSP26, GNAL, CALCA, APOC1, DPM2, SNORD59B, H3C8,
FAIM2, MEOX1, DGKZ, MTCL1, MORC3, TMEM196, FGF9, FCGRT, DAPL1, EDC4, DRP2, SNX8, MATR3, SRSF4, ZNF358, ZNF536, SCRN1, SNORA80B, THY1, RHOT2, ADAT3, GPC5, PSG7, PLAUR, LOC100506229,
SH3TC1, MIR3651, MBD6, SLC12A9, MRPL19, LOC100293516, OAS2, ZNF221, PARP12, MIR130B, ULBP1, COMMD5, LOC257358, BSCL2, RTEL1, FFAR3, LRAT, GSX2, HTR1D, MIR623, FBXO34, MIR26A1, MIR4733, TESK1, GLRX2,
HIF1AN, SHCBP1, SNORA64, MIR4295, RHBDL2, ARPIN-AP3S2, ZNF540, JPH2, EXOC7, COXFA4L3, HECTD4, PRKAG2, LRRC23, GSDMC, RP9P, HIVEP3, C22orf46P, CALHM6, C12orf57, PTPA, BRF2, HSPB8, POLE2, CRYM, KLHL35,
HHAT, ERAP2, NAP1L5, APOL6, TSSC4, RNF145, FKBP10, OSBPL7, TKT, CASP10, CD36, RPGR, CELA1, SERPING1, MIR3126, SIAE, STMND1, MIR3150A, DNAI1, GRB14, SCIN, HCG4, DYRK1B, LHFPL1, CD74,
CNNM1, TARBP1, LRRC56, TMEM216, ZNF75D, TAS1R3, NUP43, WHRN, LOC100506540, SLC25A28, C10orf95, NRGN, CDKL3, KRT19, POU4F1, TSPAN11, LMNTD1, APH1A, LOC285740, EIF2AK1, ALOX5AP, BAZ2A, MIR4748, BCL2A1, FAM186A,
C6orf89, ZNF473, ARAP3, STXBP3, NAPB, FAM222B, RGN, DNAH6, H2BC8, MIR4730, SLFN13, MST1, GRPR, FLII, N4BP1, ZNF691, CMKLR2, FGFR2, SLC39A12, RAB4A, ARHGEF39, SLC38A7, ADGRF2P, P4HA3, MR1,
BICRAL, ASB2, LINC00685, STAG3, SNORD38A, COX7A1, FOXJ3, TNFRSF10A, MIR1243, NHLRC4, LOC729950, UNC119B, ZBTB8B, IGSF11, DUSP2, TM7SF2, RPL10, HPSE, KCTD16, SCNN1A, TTLL3, VWA3B, PKP1, ACTMAP, MYO1C,
PTK6, SNORD78, LSM12, LOC100506085, SLC25A26, BCO2, CENPM, IRF4, NEK3, KRTCAP2, MIR3183, DIP2B, MRGPRE, CREB3L4, NOAZFP, TJP3, CALCRL, MFNG, IL6R, VANGL1, FMOD, FLJ35282, LYNX1, IFI30, CAP2,
TMOD1, KLHL33, L3MBTL1, GLDN, RASGRP2, CYP2S1, ABCC10, FMO4, MKS1, GHRL, GAL3ST4, PYGM, FAM47E-STBD1, GALT, PPIF, KCTD19, LOC646324, MIR4796, HOXC11, LOC100270746, PLCD4, LYPD5, ABCA2, PLAU, LTC4S,
MIR3143, SP140L, TRAPPC5, BRWD1-AS1, PCTP, FAM218A, PEX2, ATP5MJ, DRC1, GLS2, EPGN, HSD3B7, LOC285692, LOC100628307, LINC00324, MEDAG, SSR4P1, DLX3, FADD, DLAT, ZBTB18, MIR4678, WDR17, DLK2, AKTIP,
SLC25A35, UHMK1, SBNO2, BFSP1, MMP3, AKR7A3, PCSK2, RPL36A, SEPTIN2, TMEM35A, GSPT1, KATNAL2, LOC727915, TOMM34, LOC100507140, LOC100131208, OAZ3, CLINT1, PRG4, GFRA2, NEK5, DNAAF6, FOXJ1, IFT140, SALL2,
LOC400550, MIR378D2, SERINC4, MARVELD2, FKBP15, MOB3B, PAIP1, ANKRD46, TUSC1, GPRIN3, RAB3C, ACOT11, ARHGDIA, SLC6A9, FLACC1, HMBS, SYT12, MIR4645, MIR18A, LOC400548, ZNF396, ANXA13, POSTN, DNER, COPS6,
FUOM, SEMA6A, RBAK-RBAKDN, ZNF700, GPR75-ASB3, SCAND1, LOC100507066, ZNF438, HEXB, PIANP, CUL2, LINC00597, PTK7, TBCEL, CTXN2, ABCA17P, LRRC8E, INHA, TLR1, ANKRD52, TIMM50, C11orf52, USP30, LOC150197, XDH,
ERCC1, NIBAN1, IQCK, MT1DP, NME2, GIT2, PLA2G5, COA3, NOL12, HK2, ACTBL2, SLEAR, BAK1, DENND2C, TMEM222, FAXDC2, SDHAF4, GEMIN8, BRME1, MMRN2, ZC3H12D, LINC01816, BSG, MUSTN1, MIR4676,
CDKL2, CYP2J2, MX1, LOC100505633, EIF2B3, CHEK1, WFDC10A, RASSF6, USP16, FRK, C1R, SYNPO, ZNF35, PART1, ECPAS, IRF7, REC8, CDA, SAMD15, VASH2, HTR2C, SLC2A11, DERA, LPAR5, CCN2,
TMEM259, SPDYA, CENPS-CORT, EXOC6B, ANKRD24, IRF2BP1, CNN2, HENMT1, TRIQK, PPA2, SRA1, H4C6, TXNRD1, CCND2, HOXB9, MIR4251, SYTL1, SPOP, APOC3, LOC728084, MIR9-2, MAMDC2, LOC153684, SLC29A1, ATP1B2,
SOD3, GSTM3, DYNC1I2, RBM12, ABCG1, NONO, GNA14, BTN2A1, ANKRD29, CDCP2, GPR85, XKRX, MIR485, MTHFD2, FAM171B, ESAM, FREM2, ACKR3, RABIF, PTP4A1, TNFRSF8, EBI3, ADH1B, C1orf216, STK32A,
PTGDR, REEP2, MIR3926-2, CLCN4, ANO3, LRFN3, BICDL3P, C9orf50, KISS1R, FAM221B, IFI35, LOC100506895, CSTPP1, ZNF569, SP5, ARHGEF37, ATOH7, SLC45A1, FBXL3, FLJ35390, EIF4E1B, KLRG2, PROS1, CD34, CDHR2,
POLR2F, ANKRD33, NEFH, SERPINB2, MIR93, ZNF589, TNFSF13, NKAPL, SNORA71D, PSG8, C3, DLX1, CP, LAMB2, GIPC2, PARN, TRIM46, H3C7, NCOA4, RPP14, ESX1, ABHD5, RNASEL, RAB42, ZIC1,
ZNF542P, TAF13, PRPSAP2, KRTAP4-9, KLC3, DEPTOR, TEF, LOC728640, ANKRD22, LOC644145, CFAP52, PDE4D, ELK4, HAUS7, NOTO, XYLT2, DERL3, CAPS2, SLC35D1, SEMA6D, MMP19, CCDC198, GUSBP11, HOXD11, GUSBP5,
RHCG, PLXNB1, HDLBP, TMEM272, PSG1, SPX, MEI1, MIR106B, RARS1, NPNT, KCNJ5-AS1, CCDC102A, SOSTDC1, SNORD16, LHPP, MAP3K12, TSSK6, CD4, SMYD3, ZNF704, RAB27B, FCRLA, NECTIN3-AS1, AMER2, TRMT2B,
FAM184B, LOC100128071, IL17RB, TRMT5, LRRC73, DDC, PTX3, LOC554223, CCDC106, ABL1, LCAT, LOC653513, NAXD, MICAL3, MINDY1, IFITM3, HBD, DNAI3, PIR, RAD50, CD38, GAPVD1, LOC100287177, SYT17, DEFB124,
DNM1L, ITGB8, LOC100270804, CIBAR1, MECOM, PEAK3, GIPC1, LOC375196, CATSPERE, MRPL52, IFT172, COL8A2, IFITM2, SF3B4, PPP1R14B, SPAG17, MIR618, PLA2G4C, LMNB2, BEX4, TMEM141, LGI3, SGCG, DIS3, LCE2A

Set: H3K4me1 fibroblast of dermis hg19
